ICD10:M6
Homo sapiens, DISEASES (Jensen lab), knowledge channel; confidence from 1 to 5

Genes annotated directly (1):
- ACVR1 (activin A receptor type 1): confidence 5, MedlinePlus
